Organism: Arabidopsis thaliana
Source: Gene Ontology annotations
Aspect: biological process
Evidence codes: IMP mutant phenotype

Genes annotated directly (3):
- AN (NAD(P)-binding Rossmann-fold superfamily protein): acts upstream of or within, IMP PMID:8625845
- EXO70A1 (exocyst subunit exo70 family protein A1): acts upstream of or within, IMP PMID:16942608
- ROT3 (Cytochrome P450 superfamily protein): acts upstream of or within, IMP PMID:9694802

GO term: monopolar cell growth
Polarized growth from one end of a cell.
Identifier: GO:0042814
Parent terms: is a unidimensional cell growth
